# Psc (Posterior sex combs) (part 2 of 2)

Organism: Drosophila melanogaster
Source: TFLink, small- and large-scale evidence

Targets, continued:
CHES-1-like, stil, CG2310, tra, CDase, Sry-alpha, rictor, dysf, Hsp68, DhpD, fd102C, eIF5, ppk5, CG34317-RA, PGRP-LF, Ice1, CG33172, Fsn, hth, tkv, Obp47b, dj-1beta, sle, CG17490, ida-RA,
CG9643, Sur-8, apt-RB, pst, l(3)psg2, Dfd, CG10660, BHD, Socs16D, CG5515, Gtpx, CG10026, Abca3, CG31650, gro, Taf5, Coq5, Sirt1, CG14439, CG11122, CG2126, Cdep, Psi, CG13887-RC, HLH3B,
fmt, Tango9, CG31381, CG10555, NELF-B, PrBP, Rhau, Antp, D, CG32039-RA, Mur89F, Wee1, daed, mod, RpL36, Mtmr6, ATPCL, RpS5a, CG31279-RB, arm, bchs, blw, mRpL41, Mgstl, SpdS,
CG14968, GAPcenA, CG42747, mop, Kah, Rich, CG8187, yin, RabGGTb, Prosalpha2, slmb, CG3625, Nup50, Map205, Asx, AGO2, sky, CG5068, Vps52, apolpp, CG42321-RH, CG4101, AOX4, dia, Cog2,
TH1, l(3)04053, CG15279, CG4036, dan, CG11151, CG33523, opa, c11.1, Fam92, CG9932, Trs23, Nurf-38, Alg1, RpS12, RNaseX25, CG10904, HERC2, Tdg, CG1074, step, MSBP, CG9018, Fibp, Tmem214,
Start1, CG17660, Edg84A, Psf3, CG42326, VhaPPA1-1, CG11109, Cul4, CG34106, MBD-like, CG33474, dsx, Ankle2, CG14464, CG18259, ABCD, Hcs, CG18428, Tom20, His4:CG31611, sv, Rcc1, CG4374, CG12818, Lpt,
mge, Hr78, CG13762-RB, IRSp53, RpS18, slp1, DCTN5-p25, side-IV, ORF1, 128up, Pka-R2, Stam, CG8950, Zaf1, CG12290, PpV, mIF3, RpLP1, CG32365, ida, hoe2, CG45071, Nup44A, Teh1, CG17454-RA,
CG31211, fas, Orct2, Meltrin, CG4565, hts, Rfx, CG14314, Dhit, CG33303-RA, Ctr1A-RA, jumu, pk, CG46309, CG17681-RA, beta-Man, CG5989, glu, RhoGAP100F, Hel89B, PSMG1, CG6005, Ugt35A1, Ns2, bif,
koko-RF, CG5742, CG14929-RA, CG6567, CG5339, CG10513-RB, Paip1, CG13293, cranky, CG6854, Cdc5, Nup107, CG34132, CG31126, Cpsf5, stwl, l(1)G0469, stumps, CG14903, mRpL15, CG10286, CG13326, COX7AL2, Optix, MME1,
Arms, CG32107, norpA, Nup62, Sps2, Sox100B, beat-Ic, Inx3, CG7149, mRpS17, MICU1, CG30346, Got1, CG7974, angel, VepD, l(3)07882, odd, Uba5, Ppa, Rab27, Lerp, thr, Glyat, Gsc,
Pof, RpL18A, IFT52, CG12560, Ncc69, CG13654, CG32679, ND-23, Cyp40, Cndp2, Adar, CG10727, CG13970, Sema2b, wdb, CG17597, CG10137, lms, Syp, CG31388-RA, tko, trn, Nrx-IV, mof, vari,
Rpn1, Gart, nwk-RA, CG14985-RB, CG14995-RD, CG11790, CG17209-RC, CG13599, strat, CG9547, BORCS5, CG15356, Csp, Spt-I, Orc1, mthl5, CG12093, Osbp, Arp1, CG2790, mrn, Sgt1, Cdc37, p47, Pitslre,
CG7627, kin17, CG10260-RB, GlnRS, CG42354, CG14965, CG31759-RC, RhoGDI, Syx7, D19A, GCS2alpha, Prp3, STUB1, CG4658, Rbp9, Drat, GstO2, Rip11, Polr2F, Lam, CG34331, trbd, Isha, knrl, CG31368,
CG7878, Hesr, CG32720, Ythdf, Got2, cyst, CG5348, Hmu-RA, RecQ4-RA, CG8677, Ns1, lin-52, Phs, lft, PIG-M, CG11873-RA, ca, Rab6, CG31626, Tmep, CG31626-RB, eag, CG42497, MED16, Cks30A,
CG33679, Tg, enok, Alp1, r-l, CG14400, ZnT63C, FANCI, Liprin-alpha, AnxB11, Axs, CG4594, cpo, Rpn10, Pvr-RF, tud, CG31279, bbg-RC, CG32638, Ziz, CG11593, NaPi-III, CG13991-RA, Daxx, CG1532,
CG9798, Spred, Rab40, CG7985, CG10352, Saf6-RA, CG31800, Fim-RC, CROT, gcm, scyl, CG3641, SclA, sax-RA, TfIIFbeta, ema, Pc, wgn, Drp1, CG14641, ND-39, Tif-IA, Cdk7, CdGAPr, Nup154,
RhoGAP93B, Prp16, Dnaaf5, ArgRS, Ugt302C1, CG14696-RA, rod, CG17127, Prim2, Trim9, Pkn, Mccc1, CG11035, gsb, Rab1, CG8388, CG14543, blot, Tie, osp, CG7739, Nelf-A, CG13287, Tmhs, Dbct,
CG4004, Srpk79D, HP1D3csd, Mnn1, Als2, Gr5a, Uev1A, rgr-RA, dpp, CG15404, CG11961, UGP-RE, Brd8, CG3961, Vang, Rcd2, CG32301-RC, Syx17, orion, Mettl2, CG7879, CG13192, Den1, Skp2, Pka-C3,
CG32679-RA, CG12123, CG33791, CG7166, Rala, cmb, Claspin, CG7945, GXIVsPLA2, Naa30A, srl, MBD-R2, l(2)05714, Sox21a, CCT5, Krn, Acadvl, CG13949, fry, CG13344, arx, Naus, dati, AdipoR, Rnf146,
DnaJ-1, geminin, l(3)80Fj, sofe, gus, Src42A, Pp2B-14D, Polr2E, CG7011, Exd2, Sin3A, CG42340, Stat92E, CG31140-RC, tow, CG6006, Ggamma1, RanBPM, CG1902, oaf, Chrac-14, COX6B, CG32708-RA, Raf, CG31522,
spn-A, Uxs, CG8321, RecQ5, robo-RB, PolE1, Irp-1A, tai, GstE13, CG16787, PIG-S, CG5913, CG31715, CG12194, Txl, Lint-1, aurB, lsn, CG12010, CG34159, CG4537, mRpS26, CG10232, hdly, CG34367,
RhoGAP18B, CG7564, CG2247, AsnS, Sirt7, Mbs-RA, twi, RpS3, CG3566, PolZ1, Bka, Dbp80, CG1092, blot-RC, ex, pbl, Ssdp, Cad96Ca, PKD, lbk-RA, eIF4B, Tango5, Ssadh, ifc, CG7231,
CG10731-RA, GlcAT-I, eIF2Bdelta, CG5180, Mlf, Kr-h2, Nnk, CG10962, tHMG1, UGP, CG43190, Saf-B, CG13032, CG7786, CG8892, CG14883, Con, caz, Rtf1, GstT4, CG1943, CG16903, r, CG6154, CtsL1,
HIPP1, CG7156, CG13887-RB, slim, CG17928, slp2, Klp68D, Reph, CG33228, Usp47, CG12107, Yif1, Odj, CG9346, Lis-1, SppL, sob, Lmx1a, pxb, ReepA, CG5800, CG14182, stc, Chpf, NTPase,
fz, Sec61gamma, Lamtor1, CG15533-RA, CG4294, Cisd2, Brms1, Karl, Hexo1, garz, Fbxo42, kra, CG15312, insc, CG32195-RA, CG30065, CG2930, Nipped-A, trbl, CG46312, CG42495, Nsf2, CG1233, CG6785, CG14200,
jing, Dgk, Tpst, CG32263-RA, UQCR-C2, CG5961, Ptpmeg, IntS1, prel, CG17839-RC, tup, CG15460-RC, Sumo, PICK1, MED24, Pfdn6, CG13088, TBC1D5, Adf1, Nin, mxc, Plap, Pus10, CG15739, Aldh-III-RE,
CG6495, CG1172, Btk, Ntan1, CG8067, MTF-1, Faa, blow-RB, Rab8-RA, CG4318, mib2, Rpt4, Best1, Pect, p130CAS-RA, Anp, sda, MFS3, ZnT49B, Nmdmc, CG34203, Neos, Ip259, crp, dhd,
Rel, fs(1)K10, CG12118, CG11999, Vrp1-RE, Dip2-RA, ND-49, CG32813-RE, Lim1, BORCS6, vnd, nemy, upd3, CG10509, Polr2C, Atg1, Hrb27C, cerv, Ten-m, mre11, Proc-R, salm, hid, Df31, CG10638,
pch2, CG15096, onecut, HIP, GluProRS, CG33199, EloA, Caf1-55, FBXO11, mura, GYC, ctp, krz, NSD, ssh, CG5767, CG6425, Kdsr, Sry-beta, Nsun5, Rh5, Rbf2, CG33144, mdlc, MED14,
mip40, Orc6, Anp32a, Afti, CG8810, CG13097, CG18731-RA, CG32782-RC, CG6788, mms4, CG13339-RA, RecQ5-RB, Hsp22, CG10171, Psn, CG6805, CG11658, CG14967-RA, CG32541-RA, CG6664, CG17323-RA, CG15246, nocte, Su(var)2-10-RG, SmE,
CG5004, CG12081, ND-MLRQ, Pop2, elB, rgr, POSH, CG30183, MetRS-m, betaTub60D, fabp, CG9143, kto, Pfk, CG1648, Gapdh2, Fbxl7, CG2924, Tailor, Traf4, Clamp, CrebA, kel, Iswi, CG30389,
MESR6, Prps, grn, Cbp20, Sras, CG42269, Pex6, Ldaf1, IPIP, CG7646, Rab2, Cyp1, Nedd8, CG45087, Tim8, CG5080, CG4629, dpr7, dac, PCNA, CG42240-RA, Dyrk3, Flacc, 5PtaseI, CG41623-RA,
CG7871, HisCl1, CG9281, OdsH, MCU, Set, Dph5, CG32717-RA, mia-RB, Nup133, Camta, Snx27, eIF3f1, CG7896, waw, Cep97, CG7458, Trs31, Sgs1, EDTP, CG7692, pnt, CG10466, ASPP, Mp,
Men-b, Mmp1, CG13775-RA, trsn, Prosbeta7, kibra, CG15537, rempA, CG15025, Nf-YC, ksh, Ptp69D, CG11777, Nf1, nmdyn-D6, VhaM9.7-b, scrib, shn, mab-21, GstD1, Wnk, Mtl, Elp1, eEF1alpha1, CG42361,
CG42740-RA, CG7484, CG4645, bin3, CG30091, Zn72D, Cyt-c-p, GstE10, eve, CG3529, CG33465-RB, chico, CG8839, Cnb, Cpr62Ba, CaMKII, CG17841, kcc, goe, RpLP0, Tsp42Ef, CG33453, CG11149, Cals, Mfap1,
mRpL30, l(2)09851, apt, CG10283-RB, CG14982, CG5877, N, KFase, tacc-RE, CG9216, CG15514, Slmap, roh, bcn92, blot-RB, Sfp26Ad, Skel, pho, CG14235-RA, shi, CG5708, nuf, CG10139, CG5822, Taf1,
CG30289, CG14764-RA, CG7991, PXo, blow-RA, Kul, Gp210, Amun, CG12795, CG11436, CG5274, bero, Rpe, CG18273, trr, Tim9a, CG13123, Sec61alpha, mahe, conv, LIMK1, tnc-RA, Myc, CG16751, AP-2sigma,
nonA, AP-2mu, Hip1, borr, anne, RpS23, otp, CG12929, fs(1)h, Ets65A, Ranbp21, shams, Nepl9, Mst36Fa, CG34001-RA, Kif3C, CG33691-RB, Pepck, CG10405, tyn, Ndc80, CG33232-RA, sktl, Sry-delta, Hou,
dmrt99B, Mtpalpha, Coa7, Kebab, Bsg, CG1578, cathD, CG8159, CG32264-RF, CG2889, cdc16-RA, Lsm12a, CtsK1, CG34033-RA, CG10731, Buffy, CG9577, Csk, CG34288, dwg, CG3626, Helz, Sec24AB, CG4927, Fdx2,
CG17494-RB, CG3603, ea, Prosbeta5, sr, Sf3b1, klar, Reg-2, Hel25E, BcDNA.GH05095, Rrp6-RB, RhoGAP68F, G9a, Rok, Ski6, ALiX, Nup214, hook, CG44044, Uvrag, Atg13, CG3732, Taf9, CG34345, CG14478,
CG15356-RA, ATPsynO, CG4984, Mgtor, Elp2, CG9795, Gcn2, IA-2, CG12659, raptor-RA, VGlut, Sara, CG42260, CG10431, Ing5, CG13742, Oatp30B-RC, CG5674, P5CDh1, Npc2b, X11L, RpL10, pasi2, sax, NtR-RA,
Dab, Mpcp2, CG2100, bbg, ato, nub, Arf1, S6k, pix, slpr, Polr2K, SLC5A11, Nop17l, CG7110, gs, CG31381-RA, GstE1, CG32554, sip1, Exn, betaCOP, ND-B14.5B, Clbn, Polr1H, stau,
ball, CG13001, Lrr47, sno, CG11563, Mat1, ed-RA, RpS19a, tkv-RC, Orc4, rump, CG14830-RA, wap, dimm, Glg1, Tspo, Mettl3, CG3594, CG5664, RpL8, CG9067, Zwilch, asp, CIAPIN1, Kdm2,
Ino80, crq, CanA-14F, CG5500, CSN8, CG31710, CG5707, CG5276, Rca1, CG34353, Su(fu), Rbp6, chm-RA, Lsd-2, TSG101, CG10866, CG2807, CG4049, CG46385, bic, tacc, sas, SNRPG, CG13005, CG7341,
JMJD6, Rbf, kek1-RA, CG12920, disco-r, Tsp74F, Lar, lama, CRIF, CG31810, dco, pod1, Nrk, Patronin, inv, CG6420, CG10283, qkr54B, CG13177, IFT43, CG1504, orb-RA, Pxt, Zip89B, Ube3a,
Dronc, AlaRS, Cad86C, ebd2, sdt, crc, RfC38, CG15269-RA, Drak, Patr-1, Rab10, CG18731, Syn, Atf-2, Fatp3, EndoB, Mkp3, edl, Karybeta3, uncNacbeta, Rab18, P32, CG42676, CG7706, ClpX,
mlt, Fur1, dpr1, Sc2, CHKov1, Syx1A, sut1, Taf3, exex, CG34148, Jarid2, E2f2, Cadps, bves, CG32436, NANS, Syx18, CG10353-RD, homer, CG15814, Bdbt, Cct5-RB, CG13920, Gclc, CG12047,
mRpS10, qm, CG7322, CG11870-RC, Arf6, fuz, Trpgamma, Nulp1, Dhpr, Leash, Hsp83, Mov10, Osi8-RA, mbt, Polr2A, Rpt3, CG8054, Rab26, IntS4, Pcif1, Hsc70-4, CG32194, CG42353, stj, tex,
RpS17, CG33542-RA, p120ctn-RA, Npc1a, cora, Ccdc85, Cyp9c1, BCL7-like, Hinfp, spdi, Abp1, betaGlu, wun, Bcat, Gdap2, CG2962, rn, raptor, Boh2, c(2)M, mtm, CG6204, CDK2AP1, Sik3, alpha-Cat,
CG1847, ATP7, Cdk1, osa, CAP, Eip78C, CG8908, cana, eyg-RA, Gp150, Dip-C, BcDNA.GH02340, tos, CG3164, del, hob, CG10738, CG17636, ND-B17, CG31922, polybromo, CG1513, Nep1, CG12772-RA, Duox,
Aprt, Naprt, CG4297, Sap130, Sec10, Roc2, CG2765, Sqor, CG10492, corn, pan, yip2, mfas-RJ, Sans, CG13689, CG17002, CG17712, Ndc1, Rac1, CG10348, ocm, Tcs3, CG11601, Acyp, S6KL,
ZAP3, CG14312, Vps13, lili, Treh, CG10809, pen-2, cyr, cib, CG15445, bdwf, CG12316, CG42402, Plekhm1, Atg8a, cv, E(spl)mbeta-HLH, Atx2, Notum, CG11123, Hyls1, Nrx-1, CG18135-RA, CG10803, BORCS7,
CG6094, E3, GstO3, Dh44-R2, Klp98A, siz, CG42788, form3, CG9876, AttD, CG3776, Gnf1, Prtl99C, CG45100, ova, ChT, yki, CG11454, CG4174, CG14712, PAN3, Rsbp15, Pop1, CG16812, CG3679,
mRpL44, CG5250, gish, Gdi, Lrp4, jog-RB, Gp150-RC, CanB2, msl-2, CG33465, CG3309, rux, CG33514, tsh, DCP1, CG7881, drpr, CG16753, CG15019, lncRNA:CR32368, Alg11, sut4, Gp93, CG15578, emei,
His2Av, CG17211, Rpn11, RpL14, dve, Lim3, Hayan, ena, Lrrk, Or67b, TTLL12, CG34396, Fbl6, Ptp99A, Diedel, CG5364, SRPK-RC, dop, CG32767-RB, Pop4, Frl, kdn, CG3894, CG17186, CG17689-RA,
CCT3, PGRP-LD, Gtp-bp, lgs, CG10413, elav, VhaSFD, Sms, RpL22, CG6144, dare, slam, RpS27A, CG12075, CG15601, Cox10, SelG, NC2alpha-RA, CG33941, Prosbeta3, CG3764, Muc68D, pre-mod(mdg4)-AD, QIL1, CG12868,
Gpi1-RA, CG15525, CG3815, stj-RB, bigmax, CG12977-RA, sip3, Sodh2, sdt-RB, TrxT, Las, CG33138-RA, Syb, E(Pc), Myb, Asap, dpr19, CG7530, CG3386, CG3223, miple2, Pka-R1, CG30020, mnb, ave,
lbe, Uch-L5, CG10527, CG32104-RB, Msp300, Kdm4B, BBIP1, GEFmeso, Hr3, CG31729, CG31141, B-H1, nudE, UQCR-11, Hmgs, en, dsh, CG8768, CG13698, Gli, Snoo-RD, CG8191, blp, MYPT-75D, DIP-kappa,
toy, gukh, CG9915, CG31033-RE, shv, CG18659-RA, rtet, smid, CG32095, Cdk9, pain, CG5273, Hs2st, drongo-RE, CG14441, neb, Fen1, cdc2rk-RA, Ufd4, Rat1, otk2, Tpt, Nbr, CG15120, ast,
CG5808, CG12849, Swip-1, pico, Pgant7, Rsph1, chas, CG13087-RA, Scr, CG42272, Dhdds, smog, CG32017, Art4, Doc2, btz, CG8001, CG14995, RhoGAP71E, CG9205, rogdi, wek, vimar, dgt1, CG15528,
Sytalpha, Nxf3, LysRS, Tbca, CG9171, Brd7-9, CG11737, fsd, RhoGAPp190, CG15317, mfas-RK, Marf, HisRS, hrg, CG17754-RA, CG32161, CG43367, CG42795, Bicra, Tudor-SN, CG8617, CG42496, GluRIA, CG7168, levy,
CG6184, H15, CG5885, car, bon, Desat1, CG42258, Obp93a, ey, CG2887, DIP-epsilon, RpLP0-like, CG33947, U2af38, CG8642, mia-RA, unc, CG13392, xit, sxc, PGAP5, CG11409, CG34346-RD, PQBP-1-RA, dbeta3GnT,
Smurf, Slu7, CG43191, CT19744, CG13996, Pgk, BicC, Strip, dm1, bsf, CG15097, pcm, Trissin, CG45084, Sox15, eIF3a, qsm, grp, pre-mod(mdg4)-O, Akr1B, Der-1, tok, par-6, PIG-T, pps-RA,
CG43116, CG43163, l(3)neo38, Mink, Eglp4, CG10462, Arpc1, CG46311, al, Madm, Nubpl, Pmi, cyc, CG14762, CheB93b, Spt6, row, CG11537-RA, CG32069, CG2124, CG15308, CG4332, CG7546, gw, Glycogenin-RB,
CG13919, Mekk1, Hmgcr, MED7, CG30392, Ent1, CG15208, wech, RNASEK, CCT8, Mcr, CG4476, Hsp27, CG10332, hppy, CG7275, cert, Trp1, MED1, CG10646, Dsp1, unc-13-RB, Non2, CG31676, Ir-RC,
snRNP-U1-C, CenB1A, Vps11, CG8389, Fas3, Prx6c, CG13372, not, fliI, CG14984, Pdp, Fili-RC, CG32955, CG9095, Smg5, Ipo9, CG13185, RpS11, CG33515-RA, Dlg5, Hsdl2, Ice2, ubl, Fas2, CG13531,
Lamp1, Sulf1, CG14561, Ptth, CG14439-RA, tsu, nrm-RA, CG15747, dar1, whd, Pcd, unc79, Tollo, CG11099, mus301, CG11125, east, CG15517, MFS18, Gabat, mTerf3, RpL18, CG33960-RB, CG11333, Dark,
CG31038-RC, ATPsynC, l(2)tid, eIF3j, Nipsnap, be, Hsp67Bc, Pex16, Surf6, yrt, CG15822, CG8939, CG34033, Dic1, CG5757, mRpL55, Itpr, Set2, dnc, eEF1delta, prage, CG34039-RA, l(2)gl, CG6607, Veneno,
eIF2gamma, CG10098, CG15432, CG12054, CG12773, ac, mRpL50, mRpL40, mus302, mfas-RG, RpL24-like, Ndf, regucalcin-RD, CG34398, CG34290, CG30091-RA, CG17734-RB, CG12016, orb, CG33977-RA, CG17271, RfC4, Rtnl1-RD, egg, rhea-RA,
CG17776, Dmel\CG12688, CG3061, Sou, san, CG32225-RA, CG42568, Idh-RC, l(2)34Fd, crb, nop5, CG42360, ana1, CG6845, IKKepsilon, pns, inaE, CG42806-RB, CG32573, KaiR1D, CG30349, Spc25, jvl, e(r), Trmt61,
regucalcin, CG7058, mei-38, VhaM9.7-c, CG17266, CG44088, CG10949, CG15930, GlcAT-S, mio, Dap160, KP78b, U2A, CG13970-RA, Ugt35D1, IP3K2, CG16718-RB, Arpc4, kay, CG15820, EMRE, MED6, CG8066, Ubc10, brv3,
Pur-alpha, Scgbeta, CG10513, CG14860, scramb2, CG15905-RA, dob, Cap-H2-RB, Rap2l, CG2006, CG12541, Mcm6, mew, mRpL1, CG8034, CG42245-RA, CG32369, CG34331-RA, MFS10, cass, CG40006, Sec61beta, tara, Tlk, ldbr,
Mob4, RpL23, CG3663, CG4678, CG11275, ATbp, koi-RA, BEAF-32, ro, Nufip-RA, CG9890, CG10903, CG13551, pnut, CG34200, CG7884, Cul1, Nuak, Sam-S, RpS24, Rrp45, CG12991, ens-RA, Nup205, MEP-1,
lost, BEAF-32-RA, CG42524, rush, Pp4-19C, ph-d, CG10209, Golgin245, eRF1, CG15639, gig, eIF3k, caly, CG14253, CG10973, CG2875, CG3735, CG11180-RA, gol, Dgp-1, Idh, CG7208, Coop, ACC, bsk,
dap, Lkb1, CG8490, CG13982, Cyp6a2, CG11964, pie, PGAP1, Pi3K92E, Ifrd1, CG43796, Sec23, ems, CG5726, CG6766, Naa40, SKIP, Spase12, Hacd1, Cpr49Ab-RA, gl, cos, PIG-Z, Rbpn-5, Bet5,
pb, Vps29, aurA, TepIV-RA, Flo2, Stacl, Dak1-RA, CG11089, MED26, Lhr, CG2493, CG5056, bbc, Hr51, CG7148, Mms19, bab2, mei-9, Alas, pre-mod(mdg4)-AA, mRpL2-RA, rtv, Eph, Tsp42Ej, TfIIEalpha,
Gyc76C, Toll-7, CG3294, Bruce-RA, HDAC4-RB, ebi, CG43322, CG8281, Actbeta, eIF3g1, Zcchc7, Su(var)2-10, eIF1, Nacalpha, bel, Not3, Tsp42Ee, EMC7, fs(2)ltoPP43-RA, Tsp66E, Bruce, mgl, DIP-theta, Tsen54, CG2059,
Med, CG5558, Regnase-1, mrt, NiPp1, Baldspot, Mpp6, woc, Stim, Syn2-RE, sd, pll, sim, Prx3, CG16711, BcDNA.GH04637, Sep5-RB, mRpL33, Ptp10D, Secp43, COX5B, Rad51D, enok-RA, alph, CG5973,
gammaCOP, beta-Spec, pim, CG18011, CG32264-RB, icln, Hacl, skd, Pak, Cp19, Shmt, spn-E, park, CG2004, PEK, HmgZ, galectin, CG32107-RA, Wnt4, CG14810, Fer1HCH-RB, AGBE-RA, Ripalpha, Root, CG46310,
NdufV3, CG11145, qless, sni, CG6701, CkIIalpha, CG13901, GlcT, MESR4-RB, CG11403, CG2747, MED10, Zip99C, Daao1, ens, CG13748, CG42330-RE, CG11504-RA, Dcp-1, alpha-Spec, CG12974, Dif, Scsalpha1, dome, Pdi,
MED4, cindr, fwd, shps, CG42507, AGO1, Aplip1, ctrip, ACXD, MED20, Cpr62Ba-RB, Mur11Da, Mgat4a, PI31, RpL9, Vps16A, mthl10, CSN7, CG34015, nrv3, IntS12, Diap1, beat-IIIa, mod(mdg4), BicD,
RhoGAP1A, CG9921, bor, wls, CG11030, rg, Tdrd3, muc, Arfrp1, CG3548, RanGAP, IntS10, CG15269, myd, Usp20-33, unc-5, spir, CG13707, spen, AMPKalpha, Mondo, Dcr-2-RA, ND-18, sesB, Gem2,
BcDNA.GH08789, CG31928, mrva, fs(2)ltoPP43-RB, IntS6, REPTOR, CG15908, wts, CG8149, Fhos, Myo61F, Spn28Db, CG4972, Irk1, Met, Nadk1b, dp-RC, CG11788, Adat1, jim, Cpr49Ab, CG8046, CG6040, CG42238-RA, Vps13D,
CG34408, prtp, CG15535, drk, CG5377, kune, Sse, CG10353, cbt, yps, Ama, VAChT, LpR2, RPA3, Dim1, E(spl)m7-HLH, meigo, Fit2, brat, mRpS34, CG32705, CG32708, smp-30, CG8841, Wdr59,
Rtnl1, cg, CG31717, CG11779-RA, CG10863, kz, l(3)76BDm, CG15435, CG3419, CG31522-RD, CG9839, CG17681, pio, mRpS5, Rab21-RC, CG13671, Hsp110, NC2alpha, PP2A-B'-RC, Cul5, CG8468, Sas-6, Piezo, kek1, tgo,
CG1468, Crtc, HSPC300, Pcyt1, aft, Iyd, Pgant3, puc, CG18659, CG11983, beat-IIIa-RA, CG11883, CG11247, MAN1, cdi, exo84-RA, pr, Agpat4, Vsx2, CG8195, Strump, CG7059, RpL13, pit, zpg,
ced-6, CG6023, Pdss2, NdufA3, Dcps, CG11980, CG14074, Ssdp-RB, Etf-QO, X11Lbeta, ko, CG7737, Ubi-p5E, Ykt6, dre4, CG7744, sens, Rsod, CG4822, CG32536, kn, Agpat2, Myd88, Tim10, CG8520,
Cyp6u1, chb, l(1)10Bb, Sp1, qkr58E-2, obst-B, INPP5E, CG2993, gammaTub37C, tub, CG1792, fs(1)N, Dlc90F, Snp, CG2685, RhoGAP54D, Rcd4, CG9406, srp, Inx2, Fatp1, CG11638, ss, Trpm, mxc-RA,
Eb1-RA, Gprk1, Saf6, ple, bai, CG12728, viaf, Ssrp, fd96Cb, Pask, Dip-B, MFS16, CG14657, CG11362, ncd, La2, robo2, RpS7, Eato, nrm, CG41378-RA, RhoGAP18B-RD, CG7220, Syx6, CG3356,
ssp, Adk3, mRpL47, Cht8, Ae2, CG8478, SPoCk-RC, Sbf, CG10444, SuUR, rudhira, Drep2, Nf-YA, trh, Rev1, CG12929-RB, CHOp24, Slik, mv, eco, CG6301, boi, CG13887, csw, Arl4,
TMEM216, fs(2)ltoPP43, Nadk1a, Charon, nahoda-RB, CG12024-RB, CG14446-RA, Spt, CG33228-RA, CG2865, Dyb, SF1-RA, Hipk, CG42381, ICA69, CG9933, CtsL4, Miro, CG11815, Blos4, Chchd2, Usf-RB, CG3448, CG32195, CG32264,
Prx6005-RA, Toll-6, l(2)05714-RB, DnaJ-H-RB, CG7656, mei-41, rad-RB, Tab2, wb-RB, Nmda1, FRG1, CG10375, CG32409, baz, CG42536-RA, SclB, dod, Taf10, Crk, CG17839, cac, subdued, loco, Np, CG32267,
Sep4-RG, ps-RK, CG13064, Ldh, puf, crim, Aldh-RA, NKAIN, Sk2, unc-13, Wsck, Dyrk2, pdgy, Nmnat, WASp, Dhc64C, CG4467, TM9SF4, Trap1, lectin-24Db, mura-RC, ScsbetaA, CG1628, Prestin, FLASH,
Tbce, CG32685-RC, Bx, BcDNA, PolQ, mRpL52, mth, HtrA2, CG2017, nebu, msn, plum, cenB1A-RB, Rsf1, CG33635, PGRP-LE, CG42402-RA, CG6424, CG2162, BCAS2, sug, CG10602, Spc105R-RA, CG10979, msi-RB,
Top3alpha, Obp99b, dpr5, 312, CG5888, SA1, Cortactin, Vps36, Rab32, hbt, CG11168-RA, CG6324, Cdc45, Hsc70-3, Ubr1, Pgant35A, CycB3, Pex14, Axn, KP78a, CG1677, ham, CG17691-RE, Adck5, His3.3A,
CG6333, Hers, Nup58, CG42389-RG, SWIP, CG1360, bru-3-RA, CG12768, RpL13A, Scamp, Wdr81, tun, mam, CG14438-RB, Arp10, CG1812, wfs1, bi, drosha, stai-RB, CG11257, Naam, CG7724, cactin, larp,
capricious-like, tnc, CG7810, eIF4E1, 2mit, Pym, ATPsynbeta, CAH8, GM130, CG14130, Timp, Vps20-RA, eIF3i, Rab3-GEF, CG30428, CG2003, grh, GramD1B, RpS15Aa, CG9503, Tgs1, EndoGI, CG12643, CG34106-RA, Cka,
gcm2, CG32377-RA, Letm1, Taf4, CG17612-RA, Alk, Megf8, Actn, rpk, GstE12, CG13850, EMC3, bsh, nrv2, CG9752, CG33155, Serinc, CG31999, CG11811, COX5A, Trf2, Atxn7, Pop5, PPP1R15, Usp14,
RpS4, CG4949, tinc, Irp-1B, jet-RA, RpL10Ab, Kr, ebd1, RIOK2, Pfdn1, tj, ed, CG32104, Kdm5, shg, XRCC1, Men, CG15717, mthl15, tyf, cad, CHES-1-like-RB, l(1)G0320, CG13050, CG11367,
Tsc1, Rme-8, CG34310, CG13766, dock, Rbfox1, mud, CG15803-RA, CG6195, PP2C, CG3277, timeout, CG32316, Gclm, CG10465, me31B, CG14352, CG11808, CG42810, dsf, CG31407, Spps, hng1, Wwox, CG14502,
CG15715, Bro, CG32573-RA, beat-IIIb, CG6537, ind, CG34126-RB, PDZ-GEF, Fic, Su(var)2-10-RI, MAPk-Ak2, CG13886, CG6470, CG7914, hfp, CG15117-RC, CG11935, rl, CG14819, wus, ara, Acyp2, E23, Cip4-RB, rho-7,
Rlip, Sec13, Clp, 7B2, CG16833-RB, Nle, CG7115, Neb-cGP, CG7120, La, Rpn3, Hcf, Ddx1, CG2217, SMC2, eIF2beta, Apc, Asciz, Phb2, HDAC4, Hyccin, COX4, endos, PDCD-5, CG9784,
Rpn9, CG14630-RA, UK114, kni, Adsl, Caper, Rpn7, Ptx1, CstF64, Nup37, hay, crm, ND-13B, CG41128, Hrs, CG2712, sub, dgt3, side-III, MED27, GILT1, Rack1, CG17646, AP-1sigma, Mical,
l(2)k09022, CG2258, cg-RF, Grip71, CG14995-RC, Tep2, Rbsn-5, bbc-RB, gdl, Pepck2, bark, Got2-RA, Art1, CG10265-RB, nahoda, Agps, CG40191-RB, DnaJ-H, CG5509, CG5823, dpr2, Sec71, sog, CG1607, PGAP2,
sgl, CG34352-RA, mRpL38, CG14610, Jupiter, Dscam4, rdgB, wmd, Rlb1, janA, Pkc98E, CG32320, PlexB, AlkB, CG16849-RA, rdo, CG31028-RC, Vha14-1, CG42240, CCHa1-R, CG43739, CG33635-RA, Wnt10, Mad1, AnxB9,
Eglp1, LanA, DIP1-RB, CG18048, Ntf-2, pzg, Usp12-46, Pu, CG31636-RA, CG42832, Ppcdc, Syx13, CG32763-RA, ScsbetaG, CG44774, dx, Sec31, Art3, CG46339, CG3065, CG4338, loaf, Nnp-1, Sym, Hph,
Elp6, CG4452, side-RB, CG13771, Kap3, CCT2, Nrd1, Poxm, pst-RE, Prosalpha7, Pfdn4, CG15744-RA, PolA2, CG9356, Usp16-45, CG6574, CG3032, CG7789, RpS10a, skpB-RA, ci, zetaCOP-RA, eIF4G2, CG31098, Fdx1,
MED25, Trf4-1, CG32306-RD, Edem1, Nup93-1, CG13955, Eb1-RF, Lrt, Crag, Hand, Oseg1, Gpat4, croc, chic, CG13575-RA, Ir48b, pyd-RJ, DCTN3-p24, Prx4, ND-SGDH, Caf1-105, TM9SF3, CG17544, CG44194, Mid1,
CG5555, VhaAC39-1, Mgat1, CheB42c, Pat1, BNIP3, PIG-N, CG3702, CG6340, crol, Hil, RpS21, NUCB1, RpS26, mu2, UQCR-14, Rrp5, CG32164-RA, CG33274-RA, fru, Wdr82, SCCRO4, CG2926, CG6999, CG31612,
tna, CARPB, Snx21, Nup98-96, CG7943, Grp170, CG5758, CG33493, CCT1, ChLD3, bonsai, Gfrl, did, oc, CG11779, px, CG5592, Fancd2, Pdhb, CG11198-RA, hyx, unc-13-RC, Rfx-RA, CG31493, RpS9,
CG10543-RC, CG8031, Cyp6a20, mIF2, Slc45-1, stan, beg, CG42307, Rga, Bug22, squ, CG3823, Polr2M, RpL35-RA, Manf, Su(var)3-3, su(Hw), lic, CG14450, geko, CG32549-RA, Actn3, CG4896, Pa1, bug,
janB, Cdc27, Npl4, CG6178, CG42488, Nplp1, glec, CG31038, Hmx, Abd-B, Tmem18, CG11180, mor, abd-A, mld, ptc, robo1, CG12115, CG3420, alt, erm, Cse1, mino, CG32313, PhKgamma,
CG34140, mRpL23, CG4611, SPH73, fas-RA, CG3793, Fib, mRpS18C, CG5746, hep, CG11825, ph-p, Achl, Vps53, CG43346, CG8435, ArfGAP3, mfas, CG14985, tj-RB, CG17219, CG31637, cav, NK7.1, CG10631,
Su(z)12, CCDC53, Rnf11, d4, Pnn, CG4037, c, CG34339-RB, cup, JhI-21, CG10874-RB, CG10600, pum, Rpp25, CG5290, CG7213, Usp39, Tango1, CG6843, CG1486, Ufd1, CG12391, mRpL10, MED21, SMSr,
Ppt2, msd5, Klp10A, CG3009, app, atms, Upf1, lqf, nudC, noi, CG8924, Arf4, CG45101, CG14434, CG9875, CG4286, e(y)2, pAbp, SMC6, CG2921, CG5846, galla-1, CG15213, wry, CG43886,
bur, Gycalpha99B, tei, Itgbn, Prx5, CG12078, CstF50, MICAL-like, CG8003, Rcd-1, phtf, CG7728, CG10738-RA, Tip60, Arl5, CG42306, bowl, CG14326, CG3698, ApepP, Pvr-RA, Ufsp1, CG15082, Rpt1, CG12121,
Nop56, CG34457, CG3505, CG14971, mRpL42, Sf3a1, Ank, Pph13, Synd, CG8613, side-VII, SmF, Cht11, Pink1, CG31798, neur, sqz, BRWD3, Galk, Hira, CG12159-RA, baf, CG5087, Rab30, Dpy-30L1,
CG9988, CG14223, Flad1, CG3918, L2HGDH, jigr1, Rae1, RYBP, Taf2, Pyroxd1, CG8326, CG5254, TyrRS, CG6282, Usp10, Rpp14a, DIP1, DnaJ-60, CG30392-RA, aos, Tl, CG9121, CG8461, Ugt36A1, Ire1,
Sox14, Rx, alph-RE, D2hgdh, CG4313, CG14194, koi, ktub, glob1, CG7963, CG14414, AstA-R1, CG6106, Dbx, CG10864, Cerk, Septin4, RfC3, CG44838, CG32812, mys, CG2519, Su(H), CG11771, CG34212-RB,
SamDC, Xrcc2, CG31689, acj6, CG15602, CG17036, Alg-2, CG3078, gammaTub23C, msb1l, Pif1A, Fit1, CSN3, trmt44, yellow-c, dpr14, POLDIP2, Esyt2, ZC3H3, CG12817, Sox21b, TfIIEbeta, CG16972, Rap1, CG12301,
Galphas, CG10874, ImpL2, CG12698, qkr58E-1, Dredd, Bet3, unc-104, eg, CG7326, CG8036, CG42336, CG12219, CG12155, nAChRalpha7, cold, CG13876-RA, Prosalpha3, Top3beta, 0670, c12.2, HmgD, CG8814, Psa-RA, Lnpk,
CG15824, pav, Ppcs, SCOT, crok, heca, dgt2, CG9902, Snrk, CG11008-RA, yellow-f, cl, CG42588, Pgant6, CG34417, z, RalGPS, CG13088-RA, rno, Six4-RB, Ssl1, Rho1, CG4554, Pez-RA, CG43750,
CG11279-RA, mbc-RA, Atg16, tay, Lipt1, Fem-1, CG45218, Mec2, rost, BOD1, Setd3, CG1737, Arv1, RpL3, Idgf3, CG14656-RA, mub, PPO3, zfh1, Abl, Pvf3, Su(var)2-HP2, CG9469, Rubicon, Ufc1,
Ts, RtcB, Gad1, CG7702, CG33474-RA, PolD1, CG13876, LTV1, CanB, sec24-RA, mmy, CG14893, PIG-Q, sgg, mei-218, CG32043-RC, Nmd3, slow, Srp68, CycY, Atet, Ada3, p190, aqz, CG6700,
Vha13, Acbp3, trol, CG30105, CG12814, CG12935, Nmt, br, CG8093, mamo, Fkbp12, CG40451-RA, CG18507-RB, Membrin, nerfin-2, CG17493, Rpt5, CG12713, Ocrl, CG9485, T48, ATPsynB, CG9815, CG11413, adp,
Aldh-III-RI, vlc, CG11882, CG17338, alpha-Catr, CG11136-RA, schlank, CG3847, Ptpmeg2, CG8405, Polr3B, Sesn, CG16952, Pten, out, BckdhB, CG10254, hebe, CG5946, Rgl, Gint3, gfA-RA, CG7950, Socs16D-RA, CG43229,
LanB2, drn, CG32301, Pp1-87B, Hsp60A, nwk, ppk29, CG14647, tmod-RC, Psc, Cyt-b5, polo, twit, CG42392, CG6013, Hs6st, GckIII, Cul2, CG2794, Ote, mei-W68, Past1-RB, ppan, Pif1B, aPKC,
Vha16-5, MED19, CG8032, TER94, CG3740, Rabex-5, CG3408, Cyp6a9, CG2931, grau, CG18766, drl, CG32280, ZnT77C, PPP4R2r, CG2260, CG34133, Snr1, PlexA, Hr39, hlk, fz3, BcDNA:LD21794, Spec2, Pex2,
HGTX, Ilp6, Gef26-RC, Nprl3, CG3426, CG46314, CG5174, knon, Nf-YB, scra, sud1, gek, Sgf29, Pex1, CG6299, bru3, CG5854, Pi4KIIIalpha, Nab2, CG32100, RpS8, pdm2, MED30, nopo, E(spl)mdelta-HLH,
CycA, fus, CG8765
